Organism: Caenorhabditis elegans
Source: WormBase phenotype annotations

Genes whose perturbation gives this phenotype (1):
- tiar-1 (Cytotoxic granule-associated RNA binding protein tiar-1;RRM domain-containing protein): (RNAi) WBPaper00044006

Phenotype: starvation induced apoptosis variant
Any variation in the amount of cells undergoing apoptosis in organism as a result of deprivation of nourishment, compared to control. In C. elegans, starvation normally causes increased apoptosis.
Identifier: WBPhenotype:0002184
Parent terms: is a organism starvation response variant; is a apoptosis variant
